Organism: Mus musculus
Source: miEAA, miRBase Seed family mature

microRNAs (1):
- mmu-miR-742-5p

microRNA set: ACUCACA
